otolith formation (GO:0032475)
Homo sapiens, miEAA, GO Annotations indirect mature

microRNAs (7):
- hsa-miR-6744-5p
- hsa-miR-619-5p
- hsa-miR-6728-5p
- hsa-miR-552-3p
- hsa-miR-764
- hsa-miR-5187-5p
- hsa-miR-6506-5p
